GO term: protein-containing complex binding
Species: Schizosaccharomyces pombe
Database: Gene Ontology annotations
Description: Binding to a macromolecular complex.
Identifier: GO:0044877
Synonyms: protein complex binding
Parent terms: is a binding
Child terms with annotated genes: anaphase-promoting complex binding (8); nucleosome binding (24); G-protein beta/gamma-subunit complex binding (2); AP-1 adaptor complex binding (1); mediator complex binding (1); ribonucleoprotein complex binding (56); actin filament binding (29); SAGA complex binding (1); proteasome binding (7); Arp2/3 complex binding (4); MCM complex binding (1); Swi5-Sfr1 complex binding (2); CCR4-NOT complex binding (3)
Aspect: molecular function
Evidence codes: IBA biological aspect of ancestor; IDA direct assay; IEA electronic annotation; IPI physical interaction

Genes annotated directly (8):
- cdt2 (WD repeat protein Cdt2): enables, IDA (has input chaperonin-containing T-complex) PMID:16252005; IDA (has input COP9 signalosome) PMID:16252005
- coq11 (ubiquinone biosynthesis protein Coq11): enables, IBA
- nuf2 (protein Nuf2): enables, IBA
- rav1 (RAVE complex subunit Rav1): enables, IPI with vma2 PMID:18441123
- spd1 (ribonucleotide reductase (RNR) inhibitor): enables, IDA (has input cdc2; has input cdc13) PMID:8887552
- suc1 (cyclin-dependent protein kinase regulatory subunit Suc1): enables, IDA (has input cdc2; has input cdc13) PMID:2569363
- tor1 (TORC2 serine/threonine protein kinase Tor1): enables, IEA
- tor2 (TORC1 serine/threonine protein kinase Tor2): enables, IEA

Further genes annotated to more specific terms (138):
- abp1 (cofilin/tropomyosin family protein abp1)
- acp1 (F-actin-capping protein alpha subunit)
- acp2 (F-actin-capping protein beta subunit acp2)
- adf1 (cofilin)
- ain1 (alpha-actinin)
- aip1 (actin cortical patch component Aip1)
- ani1 (FKBP-type peptidyl-prolyl cis-trans isomerase)
- arc1 (ARP2/3 actin-organizing complex WD repeat subunit Sop2)
- arc2 (ARP2/3 actin-organizing complex subunit Arc34)
- arc3 (ARP2/3 actin-organizing complex subunit Arc21)
- arc4 (ARP2/3 actin-organizing complex subunit Arc4)
- arc5 (ARP2/3 actin-organizing complex subunit Arc5)
- arp2 (ARP2/3 actin-organizing complex actin-related protein subunit Arp2)
- arp3 (ARP2/3 actin-organizing complex actin-related protein subunit Arp3)
- arp6 (Swr1 actin-like protein Arp6)
- atf1 (Atf-CREB family transcription factor Atf1)
- bud20 (zinc finger ribosome biogenesis protein)
- cbp6 (respiratory chain complex assembly protein Cbp6)
- cdc12 (cytokinetic formin Cdc12)
- cdc23 (MCM-associated protein Mcm10)
- cdc8 (tropomyosin)
- cid14 (TRAMP complex poly(A) polymerase subunit Cid14)
- clr4 (histone lysine H3-K9 methyltransferase (Suv39) Clr4)
- cpc2 (40S ribosomal protein RACK1)
- crn1 (coronin Crn1)
- cut4 (anaphase-promoting complex platform subcomplex scaffold subunit Apc1)
- cut8 (nuclear proteasome tethering factor Cut8)
- der1 (Der1 family protein)
- dhx29 (ATP-dependent RNA/DNA helicase)
- dip1 (endocytosis protein Dip1)
- dmc1 (RecA family recombinase DMC1)
- dpb3 (DNA polymerase epsilon Dpb3)
- dpb4 (DNA polymerase epsilon subunit Dpb4)
- eft201 (translation elongation factor 2 eft201)
- eft202 (translation elongation factor 2 eft202)
- eif21 (translation initiation factor eIF2A)
- end4 (clathrin adaptor End4)
- erb1 (WD repeat/BOP1NT protein)
- fim1 (fimbrin)
- for3 (formin For3)
- fub1 (PI31 proteasome inhibitor domain-containing protein)
- fus1 (formin Fus1)
- fzr2 (meiotic fizzy-related APC coactivator Fzr2)
- fzr3 (meiotic fizzy-related APC coactivator Fzr3)
- gcn1 (translation initiation regulator Gcn1)
- gmf1 (actin regulatory protein gmf1)
- gpa1 (G-protein alpha subunit)
- gpa2 (heterotrimeric G protein alpha-2 subunit Gpa2)
- guf1 (GTPase GUF1)
- hel2 (ubiquitin-protein ligase E3)
- hip1 (histone chaperone Hip1)
- hip3 (histone chaperone Hip3)
- hrp3 (CHD family chromatin remodeller Hrp3)
- lsb4 (actin cortical patch component Lsb4)
- lsd1 (histone demethylase SWIRM1)
- lsd2 (histone demethylase SWIRM2)
- mad2 (mitotic spindle checkpoint protein Mad2)
- mad3 (mitotic spindle checkpoint protein Mad3)
- mba1 (respiratory complex assembly protein)
- mcm2 (MCM DNA helicase complex subunit Mcm2)
- mdm28 (putative potassium ion transporter Mdm28)
- med15 (mediator complex subunit Med15)
- mfr1 (ubiquitin ligase Mfr1)
- mit1 (SHREC complex ATP-dependent chromatin remodeller Mit1)
- mmi1 (YTH family RNA-binding protein Mmi1)
- mrc1 (claspin)
- mrh5 (RNA helicase)
- mtf2 (translation protein)
- mtg2 (GTPase Mtg2)
- mti2 (translation initiation factor IF-2Mt)
- mti3 (mitochondrial translation initiation factor)
- mug14 (adducin, involved in actin cytoskeleton organization)
- myo1 (myosin I myo1)
- myo2 (myosin II heavy chain myo2)
- myp2 (Myo3-like myosin II heavy chain myp2)
- new4 (protein new4)
- nmd3 (export adaptor Nmd3)
- npg1 (GTPase regulator)
- pap1 (DNA-binding transcription factor, oxidative stress-responsive Pap1/Caf3)
- pcr1 (DNA-binding transcription factor Pcr1)
- phf1 (PHD finger domain-containing protein Phf1)
- phf2 (Lsd1/2 complex PHD finger domain-containing protein Phf2)
- pob3 (histone H2A-H2B chaperone, FACT complex subunit Pob3)
- ppp1 (pescadillo-family ribosome biogenesis protein)
- prp11 (ATP-dependent RNA helicase Prp11)
- puf3 (pumilio family RNA-binding protein Puf3)
- rad51 (RecA family recombinase RAD51)
- rei1 (ribosome biogenesis protein)
- rep2 (transcriptional activator MBF subunit Rep2)
- rhp23 (UV excision repair protein rhp23)
- ria1 (GTPase Ria1)
- rix7 (AAA family ATPase Rix7)
- rkr1 (ubiquitin-protein ligase E3)
- rli1 (Fe-sulfur ATPase Rli1)
- rmt3 (ribosomal protein arginine N-methyltransferase Rmt3)
- rng2 (IQ motif containing GTPase activating protein)
- rng3 (UCS-domain protein Rng3)
- rpp101 (ribosomal protein P1)
- rpp102 (ribosomal protein P1)
- rpp103 (ribosomal protein P1)
- rqc2 (ribosome quality control complex subunit Rqc2)
- rrf1 (translation termination factor Rrf1)
- rsd1 (RNA-binding protein Rsd1)
- rtt106 (histone H3.3 H4 heterotetramer chaperone Rtt106)
- sce3 (translation initiation factor)
- sec61 (translocon alpha subunit Sec61)
- sec6102 (translocon subunit Sec61-like protein)
- set9 (histone lysine H4-K20 methyltransferase Set9)
- sgt1 (snRNP binding protein Sgt1)
- slm9 (histone H3.3-H4 chaperone, HIR complex WD repeat subunit Hip2)
- slp1 (ubiquitin ligase Slp1)
- smb1 (Sm snRNP core protein Smb1)
- SPOM_SPAC1687.17C (Der1 family protein)
- SPOM_SPAC27E2.03C (Obg-like ATPase)
- SPOM_SPAC6F6.13C (uncharacterized protein)
- SPOM_SPBC1289.14 (adducin)
- spt16 (histone H2A-H2B chaperone, FACT complex subunit Spt16)
- spt6 (transcription elongation factor Spt6)
- srp101 (signal recognition particle receptor alpha subunit Srp101)
- srp102 (signal recognition particle receptor beta subunit Srp102)
- srp68 (putative signal recognition particle subunit protein)
- srp72 (signal recognition particle subunit Srp72)
- srw1 (substrate-specific mitotic G1 APC coactivator Srw1/Ste9)
- sui1 (translation initiation factor eIF1)
- tif211 (translation initiation factor eIF2 subunit alpha)
- tif51 (translation elongation factor eIF5A)
- tif512 (translation elongation and termination factor eIF5A)
- tif6 (translation initiation factor-like ribosome biogenesis protein)
- tma22 (mitochondrial translation initiation factor)
- twf1 (twinfilin)
- ubp2 (ubiquitin hydrolase Ubp2)
- ubp6 (ubiquitin hydrolase Ubp6)
- vps71 (Swr1 complex histone chaperone module subunit Vps71)
- wsp1 (actin assembly factor)
- wss2 (ubiquitin/metalloprotease fusion protein)
- ytm1 (ribosome biogenesis protein Ytm1)
- zfs1 (zinc finger protein)
- zuo1 (zuotin)
